evasion or tolerance by virus of host immune response
Homo sapiens, miEAA, miRPathDB GO Biological process mature

microRNAs (1):
- hsa-miR-1252-3p
